Organism: Homo sapiens
Source: Enrichr library Rummagene signatures
Set type: gene sets mined from supplementary tables of open-access papers
Resource: https://rummagene.com/

Labelled down (329):
ACBD7, ACYP1, ADAM22, ADAMTS3, ADORA1, ADSS1, ANGPT1, ANGPTL2, APOBEC3B, APOBEC3D, APOBEC3F, APOBEC3G, APOBEC3H, ARHGAP11A, ARHGAP29, ARHGAP31, ARID5B, ARRDC4, ARSJ, ASPM, ATAD2, ATAD5, B3GALT1, B4GALT5, B4GAT1,
BARD1, BDKRB1, BDKRB2, BDNF, BICC1, BMP6, CA9, CADPS2, CALHM5, CAVIN1, CCN1, CCN2, CCNB2, CCND3, CCNE2, CD2, CDC6, CDCA7, CDK6, CEMIP, CENPE, CENPW, CEP128, CEP78, CHSY1,
CITED2, CKAP4, CLSPN, CNBD2, COL13A1, CRISPLD1, CSGALNACT1, CYTH4, DAG1, DCBLD1, DCLRE1B, DCUN1D2, DDIAS, DEPDC7, DHCR24, DIO2, DLGAP5, DLX5, E2F8, EDEM3, EEIG2, EFEMP1, EFNA5, EFNB2, EGLN3,
EGR2, EGR3, ELK3, ELMO1, ELOVL3, ENC1, EPHA4, EPHA7, ERLIN2, ERRFI1, ESCO2, EVA1C, EXO1, EYA1, F3, FADS2, FAM13C, FAM20C, FAM234B, FANCA, FASN, FAXDC2, FEN1, FGF7, FHIP1A,
FIGN, FILIP1L, FKBP7, FOS, FOXL1, GABRB1, GALNT1, GALNT5, GBP1, GBP2, GBP3, GCNT2, GCOM1, GINS1, GMNC, GMNN, GNG2, GPD2, GPER1, GPR155, GPR183, GREM1, GUCY1B1, HAS1, HBEGF,
HEG1, HES1, HGF, HIRIP3, HMGCR, HMGCS1, HNMT, HS3ST3A1, HSD11B1, HSPA2, ID1, ID2, IER2, IFIT1, IFIT1B, IFITM1, IFITM3, IL7, IL7R, INHBA, ITGA2, ITGB8, IVNS1ABP, JADE1, JUNB,
KCNE4, KCTD2, KIAA0825, KIF15, KIF20A, KIF20B, KIF23, KLRC2, KLRC4, KNL1, KRTAP1-1, KRTAP1-3, KRTAP1-4, KRTAP1-5, LAYN, LCTL, LDLR, LGR4, LMNB1, LMO7, LOXL1, LPAR6, LPCAT1, LRIG3, LRR1,
LRRTM4, LYPD6, MAP3K8, MARCHF4, MATN2, MCM3, MCM4, MCM6, MCTP2, MEST, MID1, MPHOSPH9, MTUS2, MYBL1, MYCBP, MYZAP, NCOA5, NDNF, NDP, NID2, NMU, NR2F1, NR4A1, NR4A2, NR4A3,
NUAK2, OAS1, OLFML2B, P3H2, P3H4, PAK3, PALMD, PAPSS2, PBK, PCDH10, PCDH18, PCDH7, PCSK1, PDE4B, PDE7A, PDGFRA, PDK4, PDZRN3, PEG10, PFKFB3, PHLDA1, PLCE1, PLK4, POFUT4, POGLUT1,
POGLUT2, POLA2, POLE, POLR2M, PPARGC1A, PPM1K, PRIM1, PRLR, PRR16, PRR5L, PRRG4, PSMC6, PTCH1, PTGER2, PTPN22, RAB27B, RAB30, RAB7B, RAD51, RANBP3L, RAPGEF6, RARB, RCAN1, RDH10, RFC2,
RFC3, RGS2, RHOB, RHOBTB1, RNF122, RNF145, RRM2, RSPO3, SCFD2, SEMA3D, SEMA4B, SESN3, SESTD1, SGK1, SHCBP1, SLC14A1, SLC1A1, SLC1A3, SLC2A12, SLC4A4, SLFN11, SLFN12, SLFN12L, SLFN13, SLITRK5,
SMAD6, SMOC1, SNAI1, SNRPF, SORT1, SOX9, SPIN4, SPRED3, SPRY1, SRGN, ST8SIA4, STAT4, STC1, STXBP5, TACC3, TCIM, TENT5A, TFPI2, TGFA, TGFB2, TMEM100, TMEM92, TMEM97, TMEM9B, TMPO,
TNFRSF11B, TNFSF10, TRIB2, TUBB3, TUBGCP5, TXNDC15, UBE2T, UGT8, UPRT, USP13, USP18, USP41P, VAMP1, VASH1, VAV3, VCAN, VRK1, VWA5A, WDHD1, WNT5A, WNT7B, XRCC2, ZNF107, ZNF208, ZNF395,
ZNF503, ZNF729, ZNF91, ZNF99

Set: PMC7500592-pone.0239551.s001.xlsx-F48 down-DEG F48 Down-Regulated
Study: PMC7500592
